Organism: Gallus gallus
Source: Gene Ontology annotations
Aspect: biological process
Evidence codes: IEA electronic annotation

Genes annotated directly (1):
- NAGA (alpha-N-acetylgalactosaminidase): involved in, IEA

Further genes annotated to more specific terms (12):
GALC, GBA2, GLA, GLB1, GM2A, HEXA, HEXB, LOC107049673, LOC107050229, NEU2, NEU3, NEU4

GO term: glycolipid catabolic process
The chemical reactions and pathways resulting in the breakdown of glycolipid, a class of 1,2-di-O-acylglycerols joined at oxygen 3 by a glycosidic linkage to a carbohydrate part (usually a mono-, di- or tri-saccharide).
Identifier: GO:0019377
Synonyms: glycolipid breakdown; glycolipid catabolism; glycolipid degradation
Parent terms: is a glycolipid metabolic process; is a lipid catabolic process; is a carbohydrate derivative catabolic process
Child terms with annotated genes: galactolipid catabolic process (1); glycosphingolipid catabolic process (12)
